# formyltetrahydrofolate dehydrogenase activity

Organism: Xenopus tropicalis
Source: Gene Ontology annotations
Aspect: molecular function
Evidence codes: IBA biological aspect of ancestor; IEA electronic annotation; ISS sequence or structural similarity

Catalysis of the reaction: 10-formyltetrahydrofolate + H2O + NADP+ = (6S)-5,6,7,8-tetrahydrofolate + CO2 + H+ + NADPH.

Genes annotated directly (2):
- aldh1l1 (aldehyde dehydrogenase 1 family member L1): enables, IEA; ISS; IBA
- aldh1l2 (aldehyde dehydrogenase 1 family member L2): enables, IEA; IBA

Identifier: GO:0016155
Parent terms: is a oxidoreductase activity, acting on the CH-NH group of donors, NAD or NADP as acceptor
